Teredinibacter turnerae T7901: curated Gene Ontology annotations
Source: UniProt-GOA
Evidence codes: ISS sequence or structural similarity

transaldolase activity (molecular function, GO:0004801)
- tal (Transaldolase): enables, ISS
